Organism: Homo sapiens
Source: miEAA, miRPathDB GO Cellular component mature

microRNAs (5):
hsa-miR-143-3p, hsa-miR-29a-3p, hsa-miR-29b-1-5p, hsa-miR-29b-3p, hsa-miR-29c-3p

microRNA set: fibrillar collagen trimer
